Organism: Homo sapiens
Source: Harmonizome dataset Reactome Pathways 2014
Set type: pathway

Genes (64):
- B3GNT2 (UDP-GlcNAc:betaGal beta-1,3-N-acetylglucosaminyltransferase 2)
- B3GNT3 (UDP-GlcNAc:betaGal beta-1,3-N-acetylglucosaminyltransferase 3)
- B3GNT4 (UDP-GlcNAc:betaGal beta-1,3-N-acetylglucosaminyltransferase 4)
- B3GNT5 (UDP-GlcNAc:betaGal beta-1,3-N-acetylglucosaminyltransferase 5)
- B3GNT6 (UDP-GlcNAc:betaGal beta-1,3-N-acetylglucosaminyltransferase 6)
- B3GNT7 (UDP-GlcNAc:betaGal beta-1,3-N-acetylglucosaminyltransferase 7)
- B3GNT8 (UDP-GlcNAc:betaGal beta-1,3-N-acetylglucosaminyltransferase 8)
- B3GNT9 (UDP-GlcNAc:betaGal beta-1,3-N-acetylglucosaminyltransferase 9)
- B4GALT5 (beta-1,4-galactosyltransferase 5)
- B4GALT6 (beta-1,4-galactosyltransferase 6)
- C1GALT1 (core 1 synthase, glycoprotein-N-acetylgalactosamine 3-beta-galactosyltransferase 1)
- C1GALT1C1 (C1GALT1 specific chaperone 1)
- GALNT1 (polypeptide N-acetylgalactosaminyltransferase 1)
- GALNT10 (polypeptide N-acetylgalactosaminyltransferase 10)
- GALNT11 (polypeptide N-acetylgalactosaminyltransferase 11)
- GALNT12 (polypeptide N-acetylgalactosaminyltransferase 12)
- GALNT13 (polypeptide N-acetylgalactosaminyltransferase 13)
- GALNT14 (polypeptide N-acetylgalactosaminyltransferase 14)
- GALNT15 (polypeptide N-acetylgalactosaminyltransferase 15)
- GALNT16 (polypeptide N-acetylgalactosaminyltransferase 16)
- GALNT17 (polypeptide N-acetylgalactosaminyltransferase 17)
- GALNT18 (polypeptide N-acetylgalactosaminyltransferase 18)
- GALNT2 (polypeptide N-acetylgalactosaminyltransferase 2)
- GALNT3 (polypeptide N-acetylgalactosaminyltransferase 3)
- GALNT4 (polypeptide N-acetylgalactosaminyltransferase 4)
- GALNT5 (polypeptide N-acetylgalactosaminyltransferase 5)
- GALNT6 (polypeptide N-acetylgalactosaminyltransferase 6)
- GALNT7 (polypeptide N-acetylgalactosaminyltransferase 7)
- GALNT8 (polypeptide N-acetylgalactosaminyltransferase 8)
- GALNT9 (polypeptide N-acetylgalactosaminyltransferase 9)
- GALNTL5 (polypeptide N-acetylgalactosaminyltransferase like 5)
- GALNTL6 (polypeptide N-acetylgalactosaminyltransferase like 6)
- GCNT1 (glucosaminyl (N-acetyl) transferase 1)
- GCNT2P1 (GCNT2 pseudogene 1)
- GCNT3 (glucosaminyl (N-acetyl) transferase 3, mucin type)
- GCNT4 (glucosaminyl (N-acetyl) transferase 4)
- GCNT7 (glucosaminyl (N-acetyl) transferase family member 7)
- MUC1 (mucin 1, cell surface associated)
- MUC12 (mucin 12, cell surface associated)
- MUC13 (mucin 13, cell surface associated)
- MUC15 (mucin 15, cell surface associated)
- MUC16 (mucin 16, cell surface associated)
- MUC17 (mucin 17, cell surface associated)
- MUC19 (mucin 19, oligomeric (gene/pseudogene))
- MUC2 (mucin 2, oligomeric mucus/gel-forming)
- MUC20 (mucin 20, cell surface associated)
- MUC21 (mucin 21, cell surface associated)
- MUC3A (mucin 3A, cell surface associated)
- MUC3B (mucin 3B, cell surface associated)
- MUC4 (mucin 4, cell surface associated)
- MUC5AC (mucin 5AC, oligomeric mucus/gel-forming)
- MUC5B (mucin 5B, oligomeric mucus/gel-forming)
- MUC6 (mucin 6, oligomeric mucus/gel-forming (gene/pseudogene))
- MUC7 (mucin 7, secreted)
- MUCL1 (mucin like 1)
- QTGAL (queuosine-tRNA galactosyltransferase)
- ST3GAL1 (ST3 beta-galactoside alpha-2,3-sialyltransferase 1)
- ST3GAL2 (ST3 beta-galactoside alpha-2,3-sialyltransferase 2)
- ST3GAL3 (ST3 beta-galactoside alpha-2,3-sialyltransferase 3)
- ST3GAL4 (ST3 beta-galactoside alpha-2,3-sialyltransferase 4)
- ST6GAL1 (ST6 beta-galactoside alpha-2,6-sialyltransferase 1)
- ST6GALNAC2 (ST6 N-acetylgalactosaminide alpha-2,6-sialyltransferase 2)
- ST6GALNAC3 (ST6 N-acetylgalactosaminide alpha-2,6-sialyltransferase 3)
- ST6GALNAC4 (ST6 N-acetylgalactosaminide alpha-2,6-sialyltransferase 4)

Gene list: O-linked glycosylation of mucins
Link: http://www.reactome.org/PathwayBrowser/#/R-HSA-913709
